# malignant mesothelioma

Organism: Homo sapiens
Source: Harmonizome dataset DISEASES Text-mining Gene-Disease Association Evidence Scores
Set type: disease
Association: gene-disease associations from automated text-mining of biomedical literature
Measurement: association by text-mining

A cell type cancer that has_material_basis_in mesothelial tissue. (Human Disease Ontology, DOID_1790)

Genes (295):
CALB2, MSLN, PTGER4, KRT5, THBD, NF2, WT1, BAP1, CDKN2A, NKX2-1, FUT4, RNASEH2A, AK7, CD86, TP53, PDPN, RNH1, GTPBP4, POLA2, RPL18A, CDH1, CDKN2B, EGFR, KRT7, CDH2,
ENTR1, AKT1, SPP1, NAPSA, CD34, SEMA3G, SLC2A1, TNFSF10, PDGFA, MYO7B, CCSER1, ZMAT3, SNAPC1, MYL6B, SDC1, LATS2, KRT20, CASP3, KAZALD1, RNASE1, LIMS2, PDGFD, TGFB1, MMP2, LIMS3,
RASSF1, FOLR3, SDC4, DUSP7, VCAN, IL2, TXN, LOXL3, EFNA1, LINGO2, CASP8, MAPK7, SDK1, CDC50B, SEC14L2, MMP9, PRDX3, PNMA2, CLNS1A, CDC14A, FOSL1, PDGFB, TAP1, CTAG1A, CTNNB1,
RAB12, CRTAM, PRPF19, CTAG1B, HAS3, SOD2, NCR1, ZDHHC8, TENM2, LOXL4, HMGB1, BRD1, CD3E, SFTPB, TYMS, CALD1, IFNA8, TERT, MFGE8, SKP1, TEAD4, PPM1B, BCL2L1, IGF2, MET,
NSL1, RBM8A, KDR, RPL29, TMX1, SLC6A20, CLDN4, CD9, F8, ARID2, TKFC, COPB2, CD4, KAT7, BIRC5, MTOR, CCND2, AQP1, CD44, EIF4A2, IFNA1, EFEMP1, RARRES1, DAPK2, TNC,
ORM2, FGF2, MDK, EPHA2, MDM2, CSF2, HBA1, IGHG1, MAFF, FLT1, FN1, HAS1, TICAM2, SSX1, ADA, RAPH1, SAV1, PDGFRB, FERMT2, HBA2, NDUFS7, MAPK13, SMARCC1, AHNAK, GCSH,
HAS2, SFRP4, RRAD, RRM1, BGN, FAF1, GART, MCAM, PDIA6, HGF, TGFB2, SDC2, FOXM1, CDX2, SPARCL1, PLXNA1, PRAMEF6, BTC, HPSE, BAX, CAT, CCND1, LZTS1, ERCC1, JUN,
POLR2A, ANXA5, GSTM1, CXCL8, COPA, FABP9, RAB25, HRAS, SCGB3A1, GPC3, RECQL5, SMUG1, GAGE1, ARHGAP32, PSMA6, BST1, IL6, BCL10, DNTT, LTBP1, SLC20A2, PARP1, IGF2BP3, CDKN1A, XIAP,
CD3G, SLC49A4, CASP9, GSTT4, GSTT1, IGKV3-20, REV3L, ALPG, ALPP, POLD1, MIB1, ALPL, PRDX5, SPHK1, FZD2, GAGE12I, FHIT, SEMA3B, RRAS, RDX, IFNB1, SLC46A1, LEF1, PSG9, MCM7,
BNIP3L, LTBP3, IFNA21, ORM1, FERMT1, RBFOX1, DCSTAMP, HAT1, CSPG4, TIMP2, XRCC1, METTL13, IFNA17, PBRM1, ATF3, ERBB2, HOPX, PIAS3, STAT3, WNT3, PROS2P, ILK, SEMA3F, LTBP2, NRP2,
PIP, CLDN15, TLE1, KRT18, PHYH, EFEMP2, CD274, MUC4, BCAM, CDH11, FXYD1, NME1, UMOD, PIN1, S100A9, PDGFRA, RICTOR, CCNE1, CFB, FABP4, EPCAM, MAF, MUC1, MC1R, CD68,
TYRO3, CD276, HLA-G, DIABLO, CTSS, ANGPT1, EIF4EBP1, AFP, CCN2, CD24, SYP, THY1, CD5, CDK1, CALM3, CALM2, CALM1, CTSB, NOTCH3, SAA1
